Organism: Homo sapiens
Source: Gene Ontology annotations
Aspect: biological process
Evidence codes: IMP mutant phenotype

Genes annotated directly (1):
- VPS35 (VPS35 retromer complex component): involved in, IMP (occurs in neuron) PMID:26618722

GO term: regulation of terminal button organization
Any process that modulates the frequency, rate or extent of terminal button organization.
Identifier: GO:2000331
Synonyms: regulation of bouton organization; regulation of presynaptic bouton organization; regulation of synaptic bouton organization; regulation of terminal bouton organization; regulation of terminal button organisation
Parent terms: is a regulation of presynapse organization
Regulates: regulates terminal button organization
